atrial heart septal defect 1
Drosophila melanogaster, Alliance of Genome Resources disease annotations

An atrial heart septal defect type 1 associated with variation in the region 5p.

Identifier: DOID:0110106
Synonyms: ASD1; atrial septal defect 1
Parent terms: is a atrial heart septal defect
Evidence codes: IEA electronic annotation

Associated genes (1):
- Ccn (Ccn): implicated via orthology, IEA based on Ccn1 (Mmu)
